Organism: Homo sapiens
Source: Enrichr library MAGMA Drugs and Diseases
Set type: genes mapped to variants associated with a trait
Resource: https://github.com/nybell/drugsets/tree/main/DATA/GENESETS

Genes (20):
- ABCB1 (ATP binding cassette subfamily B member 1)
- ABCG2 (ATP binding cassette subfamily G member 2 (JR blood group))
- BAZ2B (bromodomain adjacent to zinc finger domain 2B)
- CBX1 (chromobox 1)
- CYP1A2 (cytochrome P450 family 1 subfamily A member 2)
- CYP2C19 (cytochrome P450 family 2 subfamily C member 19)
- CYP2C9 (cytochrome P450 family 2 subfamily C member 9)
- CYP2D6 (cytochrome P450 family 2 subfamily D member 6 (gene/pseudogene))
- CYP3A4 (cytochrome P450 family 3 subfamily A member 4)
- CYP3A43 (cytochrome P450 family 3 subfamily A member 43)
- CYP4F2 (cytochrome P450 family 4 subfamily F member 2)
- EHMT2 (euchromatic histone lysine methyltransferase 2)
- HSP90AA1 (heat shock protein 90 alpha family class A member 1)
- KCNA10 (potassium voltage-gated channel subfamily A member 10)
- KDM4A (lysine demethylase 4A)
- MPHOSPH8 (M-phase phosphoprotein 8)
- NFE2L2 (NFE2 like bZIP transcription factor 2)
- NR1H4 (nuclear receptor subfamily 1 group H member 4)
- SNCA (synuclein alpha)
- VDR (vitamin D receptor)

Set: Ketoconazole
